Organism: Homo sapiens
Source: Harmonizome dataset GeneRIF Biological Term Annotations
Set type: biological term
Association: gene-biological term associations from literature-supported statements describing functions of genes
Measurement: association by literature curation

Genes (9):
- CARM1 (coactivator associated arginine methyltransferase 1)
- CHD3 (chromodomain helicase DNA binding protein 3)
- CHD4 (chromodomain helicase DNA binding protein 4)
- HBG1 (hemoglobin subunit gamma 1)
- MALT1 (MALT1 paracaspase)
- MYB (MYB proto-oncogene, transcription factor)
- RAD21 (RAD21 cohesin complex component)
- SMARCA4 (SWI/SNF related BAF chromatin remodeling complex subunit ATPase 4)
- TRIM27 (tripartite motif containing 27)

Set: mi2
